# rRNA (guanine) methyltransferase activity

Organism: Rattus norvegicus
Source: Gene Ontology annotations
Aspect: molecular function
Evidence codes: IBA biological aspect of ancestor; IEA electronic annotation; ISO sequence orthology

Catalysis of the reaction: S-adenosyl-L-methionine + rRNA = S-adenosyl-L-homocysteine + rRNA containing methylguanine.

Genes annotated directly (3):
- Ftsj3 (FtsJ RNA 2'-O-methyltransferase 3): enables, IBA
- Mrm1 (mitochondrial rRNA methyltransferase 1): enables, IBA
- Bud23 (BUD23, rRNA methyltransferase and ribosome maturation factor): enables, IEA; ISO

Further genes annotated to more specific terms (1):
- Mrm3 (mitochondrial rRNA methyltransferase 3)

Identifier: GO:0016435
Parent terms: is a rRNA methyltransferase activity
Child terms with annotated genes: rRNA (guanosine-2'-O-ribose)-methyltransferase activity (2)
